brachydactyly type A1
Mus musculus, Alliance of Genome Resources disease annotations

A brachydactyly characterized by rudimentary or fused middle phalanges of all the digits and shortened proximal phalanges of the thumbs and big toes.

Identifier: DOID:0110964
Synonyms: BDA1; Farabee-Type Brachydactyly; SHORT STATURE WITH NONSPECIFIC SKELETAL ABNORMALITIES 2; SNSK2
Parent terms: is a brachydactyly; is a autosomal dominant disease; is a Short stature with nonspecific skeletal abnormalities
Child terms with annotated genes: brachydactyly type A1C (1); brachydactyly type A1D (1)
Evidence codes: IEA electronic annotation; TAS traceable author statement

Associated genes (2):
- Gdf5 (growth differentiation factor 5): implicated via orthology, IEA based on GDF5 (Hsa)
- Ihh (Indian hedgehog): implicated via orthology, IEA based on IHH (Hsa) | implicated, TAS (Ihh<tm1.1Dcha>) PMID:19252479

Further genes annotated to more specific terms (1):
- Bmpr1b (bone morphogenetic protein receptor, type 1B)
